# Chromosome 3

Organism: Gallus gallus
Source: miEAA, miRBase Chromosomes precursor

microRNAs (64):
gga-mir-215, gga-mir-7464, gga-mir-12261, gga-mir-12259, gga-mir-6582, gga-mir-6678, gga-mir-6542, gga-mir-1767, gga-mir-6578, gga-mir-1677, gga-mir-7463, gga-mir-7465, gga-mir-1660, gga-mir-4732, gga-mir-133b, gga-mir-1329, gga-mir-217, gga-mir-6699, gga-mir-1649, gga-mir-6605, gga-mir-1784, gga-mir-6670, gga-mir-30c-2, gga-mir-6711, gga-mir-1784b,
gga-mir-216a, gga-mir-30a, gga-mir-6697, gga-mir-6633, gga-mir-1686, gga-mir-1712, gga-mir-12262, gga-mir-6583, gga-mir-12265, gga-mir-1454, gga-mir-6655, gga-mir-216c, gga-mir-1451, gga-mir-194, gga-mir-3526, gga-mir-199b, gga-mir-12260, gga-mir-6568, gga-mir-1598, gga-mir-7462, gga-mir-135b, gga-mir-206, gga-mir-1641, gga-mir-6634, gga-mir-1792,
gga-mir-6580, gga-mir-6631, gga-mir-12263, gga-mir-1717, gga-mir-12264, gga-mir-6640, gga-mir-1740, gga-mir-456, gga-mir-6690, gga-mir-6702, gga-mir-1756b, gga-mir-216b, gga-mir-6687, gga-mir-1734
